Organism: Homo sapiens
Source: miEAA, NPInter mature

microRNAs (7):
hsa-miR-1226-3p, hsa-miR-148a-3p, hsa-miR-1291, hsa-miR-874-3p, hsa-miR-100-5p, hsa-miR-1229-3p, hsa-miR-425-5p

microRNA set: HIST1H4C
